Organism: Mus musculus
Source: CellMarker 2.0
Tissue: Bronchiole
Condition: normal

Marker genes (4):
- Pon1 (paraoxonase 1): experiment (PMID 18757308)
- Fmo3 (flavin containing monooxygenase 3): experiment (PMID 18757308)
- Aox3 (aldehyde oxidase 3): experiment (PMID 18757308)
- Cldn10 (claudin 10): experiment (PMID 18757308)

Cell type: Clara cell, Bronchiole
Cell Ontology: CL:0000158
Papers: Molecular staging of epithelial maturation using secretory cell-specific genes as markers. American journal of respiratory cell and molecular biology 2008 (PMID 18757308)
